Organism: Mus musculus
Source: miEAA, miRWalk GO mature

microRNAs (6):
mmu-miR-122-5p, mmu-miR-149-5p, mmu-miR-24-3p, mmu-miR-26a-5p, mmu-miR-30e-5p, mmu-miR-340-5p

microRNA set: GO0032006 regulation of tor signaling cascade
